# chemokines and receptors (M38)

Organism: Homo sapiens
Source: Blood transcription modules (Li and others, 2014)

Genes (11):
- CCL5 (C-C motif chemokine ligand 5)
- CXCR6 (C-X-C motif chemokine receptor 6)
- CCR5 (C-C motif chemokine receptor 5)
- CXCR4 (C-X-C motif chemokine receptor 4)
- DOCK2 (dedicator of cytokinesis 2)
- HCK (HCK proto-oncogene, Src family tyrosine kinase)
- CXCL8 (C-X-C motif chemokine ligand 8)
- TNF (tumor necrosis factor)
- CCL2 (C-C motif chemokine ligand 2)
- CCL4 (C-C motif chemokine ligand 4)
- ICAM1 (intercellular adhesion molecule 1)
